Gene group: Acetyltransferases (ACTT)
Species: Drosophila melanogaster
Database: FlyBase gene groups
Identifier: FBgg0001169
Parent terms: subgroup of Non-aminoacyl acyltransferases (NAAAT)
Child terms with annotated genes: N-acetyltransferases (NACTT) (43); C-acetyltransferases (CACTT) (5); O-acetyltransferases (OACTT) (6); S-acetyltransferases (SACTT) (1)

N-acetyltransferases (NACTT) (43):
- CG31248 (uncharacterized protein)
- AANATL4 (Arylalkylamine N-acetyltransferase-like 4)
- Naa40 (N(alpha)-acetyltransferase 40)
- enok (enoki mushroom)
- Mnat9 (microtubule-associated Nat9)
- CG17375 (uncharacterized protein)
- Hgsnat (Heparan-alpha-glucosaminide N-acetyltransferase)
- mof (males absent on the first)
- nej (nejire)
- Tip60 (Tat interactive protein 60kDa)
- speck (speck)
- Atac2 (Ada2a-containing complex component 2)
- CG32939 (uncharacterized protein)
- Elp3 (Elongator complex protein 3)
- AANATL2 (Arylalkylamine N-acetyltransferase-like 2)
- CG31730 (uncharacterized protein)
- Naa60 (N(alpha)-acetyltransferase 60)
- AgmNAT (Agmatine N-acetyltransferase)
- Naa20B (N(alpha)-acetyltransferase 20 B)
- CG18542 (uncharacterized protein)
- AANATL6 (Arylalkylamine N-acetyltransferase-like 6)
- Naa30A (N(alpha)-acetyltransferase 30 A)
- vnc (variable nurse cells)
- TfIIB (Transcription factor IIB)
- Taf1 (TBP-associated factor 1)
- Naa80 (N(alpha)-acetyltransferase 80)
- CG4210 (uncharacterized protein)
- AANATL5 (Arylalkylamine N-acetyltransferase-like 5)
- chm (chameau)
- Atat (alpha-tubulin acetylase)
- san (separation anxiety)
- Naa20A (N(alpha)-acetyltransferase 20 A)
- CG31493 (uncharacterized protein)
- Gnpnat (Glucosamine-phosphate N-acetyltransferase)
- Naa30B (N(alpha)-acetyltransferase 30 B)
- eco (Establishment of cohesion)
- lky (leaky)
- CG1894 (uncharacterized protein)
- l(1)G0020 (lethal (1) G0020)
- AANATL7 (Arylalkylamine N-acetyltransferase-like 7)
- Hat1 (Histone acetyltransferase 1)
- AANATL3 (Arylalkylamine N-acetyltransferase-like 3)
- Gcn5 (Gcn5 acetyltransferase)

C-acetyltransferases (CACTT) (5):
- Gcat (Glycine C-acetyltransferase)
- Mtpbeta (Mitochondrial trifunctional protein beta subunit)
- Acat2 (Acetyl-CoA acetyltransferase 2)
- Acat1 (Acetyl-CoA acetyltransferase 1)
- yip2 (yippee interacting protein 2)

O-acetyltransferases (OACTT) (6):
CG2938, CG5122, CG5265, ChAT, CRAT, Gnpat

S-acetyltransferases (SACTT) (1):
- muc (midline uncoordinated)
